Term: olfactory bulb (part 3 of 3)
Species: Sus scrofa
Database: TISSUES (Jensen lab), experiments channel; confidence from 1 to 5
Description: A bulbous anterior projection of the olfactory lobe that is the place of termination of the olfactory nerves and is especially well developed in lower vertebrates (as fishes).
Identifier: BTO:0000961
Parent terms: part of limbic system; part of olfactory lobe
Aspect: BrendaTissueOBO

Genes annotated directly: confidence 2, FAANG, continued:
GYG1, DLG1, PSENEN, DPM1, OLFM1, ARF5, PPP2R1A, ACTR1A, TPRG1L, ARPC3, PTS, INA, TTC9B, BTBD2, HMGCS1, RAB10, LOC100520401, EGLN2, NCSTN, LOC100524239, SYNGR1, CCNL2, FNDC5, BCAP29, SEC11C,
CERS2, BORCS7, TNFSF12, THOC7, EIF2S2, COQ9, TAB1, SRGAP3, PUF60, PC, TESK1, CLCN3, AUP1, LAMP1, RNASEK, DRAP1, TMED2, PPP3CA, TP53INP2, DSTN, TAGLN3, SNCB, ATG13, M6PR, CSDC2,
ARF6, A0A5G2R693_PIG, DDRGK1, DLD, ATAD1, HYPK, RAP1GDS1, SLC30A9, CAMK2D, NFYC, SGSM1, CFAP20, PTPN4, LDHB-2, CHTOP, NAP1L1, OMG, ALS2, TMX2, DNM1, NCAM1, SNF8, DUSP5, SH3BP5, ARRB1,
LSM14A, TOP1, DNER, STRAP, CD83, PSMC6, PAX6, CDR2L, PRDX5, GAS6, MRPS11, SLC25A3, ANP32A, TUBA4A, PPIH, NNAT, RAB2A, PKM, YWHAZ, WSB1, TRIM3, COPZ1, SRGAP2, NEFL, CSRP1,
FKBP2, SNX14, DAZAP2, COPG1, PSMA5, PLEKHM2, DTNA, BLOC1S1, ATL2, RPL12, SDF4, TIMP2, HMGN4, GLO1, FBXL16, SPARC, CWC15, STK25, KCNH2, MRPS6, PPP6C, TMEM132A, ELMO2, CACNA1A, ARGLU1,
C1QTNF4, INPP5F, BTF3, B2M, ETFA, STARD7, TCEA1, CLTC, BAG6, PISD, RAD23B, BAP1, RPL35, WRNIP1, SYNPR, MAP1A, REEP1, EXOC7, FBXO3, GRIN2C, WASF1, GNAI1, PFN1, FAM171B, ATP1B3,
SLC4A10, LCAT, CDO1, SELENOK, CDK5, EHMT2, APP, PAM, LRRC4B, ATP5PB, PAQR6, DDHD2, RPL14, NT5C2, CACNB3, BEND6, RPS13, SDHAF2, ERLEC1, PITHD1, PRKCZ, POLG, SRSF2, COX6A1, DNAJC7,
GRSF1, NHP2, ARPC2, COPE, RDX, CCNY, NCS1, PSMB3, ZNF207, EIF3H, C2H11orf58, A0A287ATV8_PIG, MADD, MAL2, EXOC2, UBE2N, RPL27A, SCRN1, HDGF, NDUFB8, EPHX1, SOD2, IGSF8, MARF1, NR1D2,
SPTBN1, IPO7, IVNS1ABP, FAM131B, NAP1L4, SEC61B, TRPC4AP, BNIP3, DAO, TMEM145, MRPS21, BECN1, DOCK9, IDH3A, ZDHHC2, CYRIB, GAP43, PLTP, CBX3, DPYSL2, RBFOX1, PLOD1, PCMTD1, SDCBP, RAMP2,
PPP1CC, GGT7, DVL1, ME1, RMND5A, CHCHD2, GORASP2, MXD4, NUMA1, ACOT7, PRRT2, HIGD1A, CCT2, TSPAN3, A0A5G2QKX6_PIG, MAP2, PRMT1, SF3B6, RAB11B, CADM1, LDHA, BACE1, RPS2, CHD3, NAPA,
SLC6A1, PDHB, DCTPP1, S1PR1, RPS21, OAT, XBP1, LOC100523244, TMED10, RB1CC1, TOP2B, CCNG2, VAPB, WDR82, GNAZ, COPS2, DMTN, FARSB, SPTB, SFXN1, TMEM230, AIP, PSMD3, DLGAP1, PSMB4,
FLOT1, CAMK4, PHYHIPL, WBP11, KIT, KIAA0513, PLPPR3, SRSF4, COX4I1, RAD23A, SBK1, CALB1, GSTM3, GRK2, MRPL3, PSMC3, SVOP, NTAQ1, C2H1orf35, RTN3, CCT8, SRSF1, NOP58, ATP6V1G2, ATCAY,
KCNK1, SEPTIN9, DDR1, OAZ2, PANX2, FKBP8, ATP9A, RELN, SUGP2, BCLAF1, CPE, A0A287B522_PIG, SLC36A1, ELOC, PPM1B, PLCXD3, RPS3A, KAT7, CA11, GNG13, PIGC, ESD, PPP2R5D, PLEKHA2, PRRT1,
CLPTM1, RPL10A, RUSC2, MT3, DENND5A, RPS29, AP3M2, HEPACAM, GRK3, UQCRFS1, STX16-NPEPL1, ANK2, GDI2, TPM4, ATXN7L3, PRKAR1A, TALDO1, TOMM6, HK1, MDH1, HINT1, MXI1, CTNND2, PHYHIP, FBXL5,
RIMS2, HNRNPUL2, TAF15, KLHDC3, NRG4, UBTF, TF-2, SCG5, PLEKHD1, PRXL2B, HNRNPAB, RPH3A, SOD1, SYN2, ATP1A3, DGKD, BRSK1, ENHO, ETV1, SRSF9, INPP5A, ELAVL3, RAP1GAP2, SCN1B, ATP6V0C,
SYBU, CA4, EEF1B2, LSM2, ATG3, NISCH, RHOB, B3GAT1, CD63, KCNC1, SLC7A8, ARL2BP, TMEM59L, MICU1, SNCA, HNRNPH2, MAPRE3, PLD3, HNRNPA2B1, PLEKHB2, BCAS1, ABLIM1, KAT2B, KCNIP3, PTP4A1,
KIF5C, GABBR1, SGIP1, ELOB, ACSL3, ATP5MC1, DBNL, ERP29, FAM20B, RAB3A, MGAT3, CLSTN3, PDCD6IP, ZCCHC17, PDXK, PARK7, PITPNM3, ARCN1, WAC, TOMM22, ATP5IF1, MED28, POLR2E, CNOT7, GRB2,
CNOT2, ANK1, NUDT3, SORT1, HBS1L, MANF, UTP11, CSE1L, STX12, CLDN5, CALB2, ZFPM2, ENO2, ATP2C1, ATP1A4, PPP2R5B, NSA2, GRIK2, DYNLL1, MAPK14, FAM102A, MAPK8IP1, TMA7, NONO, ADD1,
RPN1, COPA, SRP72, CHMP5, KYAT3, A0A286ZUD7_PIG, MIF, CNP, CYB5R3, CHMP2A, CREB3, TXNDC12, FEM1B, ARHGEF10L, NDUFS6, YPEL4, ARPP21, H1-0, RAN, GET1, MTCL1, MSRB2, ANAPC11, CDK9, HMGN2,
SERF2, LOC100737981, ILRUN, DNAJB4, CALR, NUB1, MRPL40, PATJ, ZYX, CAT, PFKM, KLF9, MRPL49, CHMP3, SYT7, UBXN4, NRXN2, ZNF428, HYOU1, REEP3, SELENOT, PSMD13, MAPK8IP3, OTUB1, PSD,
NDUFB10, ENSA, PPP1R16B, SRPRA, SPOCK2, GLYR1, JUNB, SNX3, CXCL14, ABAT, FH, EDF1, COMMD9, CCK, STIP1, TNPO2, LOC100737768, TNK2, VIM, LGALS1, CCT5, FBXO21, MRPS33, TMED4, RNF103,
MAP2K4, HNRNPK, PRORP, HLF, LDHB, AKIRIN1, DBI, AMD1, CACNG7, SPON1, LOC100621494, CAMSAP1, F1SMF9_PIG, CTNNA2, NTRK2, ZNF385A, PFDN1, C2CD5, LGI1, PRKCSH, GDAP1L1, NOP53, PYGB, SLC25A27, MRPL24,
LOC100512195, NDUFS4, CHCHD10, SRP68, TAF1D, VPS35, APLP2, NEDD8, HAGH, A0A287BQU9_PIG, DCTN1, UPF3A, SNRPF, TNRC6A, CORO2B, TMEM106B, UBP1, CYFIP2, IP6K1, OLA1, AK1, FXR2, RAB6A, AP2S1, NFE2L1,
CPLX1, SAP18, YWHAG, SMAP2, TXNL1, PAFAH1B2, CYCS, TOMM7, A0A5G2R996_PIG, NDRG2, HNRNPUL1, DPY30, CRYM, PEF1, HP1BP3, CALCOCO2, CAPZA1, MRPS5, MAP2K2, HPCA, SALL2, TCF4, AP2A2, LOC102162486, GLG1,
PSMD4, PLPP3, PRDX1, PRKAG2, HSPH1, MLF2, SRRM2, SND1, ANAPC16, SERPINF1, NR2F1, SLC25A4, HSPA4, ENPP2, CAPN1, ABLIM3, RGS7, SLA2, RUFY3, VPS4A, PAIP2, RANBP3, FXYD7, POP7, TRAPPC6B,
PA2G4, HNRNPM, PDK2, HSD17B12, MAGEF1, CAPZB, GPBP1, RANBP1, OAZ1, F1RN91_PIG, NDUFB1, NDUFA11, RPL26L1, RABAC1, TUBG2, MEA1, ZNF521, HSP90B1, GDAP1, LIMS2, CYB5A, BSCL2, PACSIN1, ZHX1, DYNC1I1,
DNAJC19, DYNC1LI2, RPLP2, MORF4L1, ARRB2, SLC25A39, RPL32, RSRC1, ARV1, GOLGA7B, KIF1A, GABRA6, SLC4A4, NCOA7, LOC102163533, SYT11, GJA1, EIF3G, TBCB, VPS28, DDAH1, COPS9, RACK1, RBM17, RAB24,
TMBIM6, RPS18, CCDC85B, C6orf136, VDAC1, YWHAQ, PCSK2, MAPK4, RCN2, FERMT2, CTSV, SNU13, RPL7, TSPAN9, COPB2, SEZ6L, NAPG, PIGP, BAZ1B, LOC100737265, MAP1LC3B, COPS4, MTCH1, PLEKHB1, EGLN1,
SUMO3, FNDC4, ATF2, CLASP2, CYB5R1, BIN1, PJA2, ABHD12, VEGFB, RBM5, GID8, RETREG2, DNAJA4, AKT2, CCT7, REEP5, CDK2AP1, CCT3, SDC3, SRPK2, C5orf24, DHPS, CASC3, PRKACA, CMAS,
SCARB2, NDUFB6, ARPC1A, F1SHL4_PIG, NHERF2, ARPC5L, SGTA, NTM, SREBF2, SNRPC, SHANK1, EMC3, RING1, NMNAT2, BLVRA, APBA1, TEX2, CHMP4B, SNRK, PPP6R2, PAIP1, UBE2L3, SRCIN1, S100A14, DHX15,
SV2B, NXF1, NDUFS7, PTPRS, SELENOP, MARK3, LMAN2, TRAPPC5, NME1, RTN1, GRIA4, DDX39B, GOT2, UBE2H, BTG1, GHITM, DLGAP3, HSPE1, NBL1, PNN, HTRA1, OPALIN, TMCO1, ADAM10, SERPINA1,
FLNB, SRSF5, RPL36AL, CTDSP2, CLDN11, CRKL, LOC110261043, PUM1, NEFM, RPL37, NIPSNAP1, ARHGAP44, EPS15, PRRC2C, LAMTOR4, ARID3B, MLXIPL, NDUFB3, ATP6V1C1, TAF7, HSPA9, VTI1B, ST18, GPR37L1, UBE2Q1,
RAB14, CYSTM1, CAPRIN1, ACIN1, C9orf78, EIF3A, LHFPL6, NSG2, TMX4, MSMO1, GBA2, RPL13, WSB2, SLC25A22, SLC8A2, GON7, NDRG1, ATXN10, LOC100511937, NPEPPS, AIG1, TRIR, PCP2, MACROH2A1, ANKS1B,
MBNL2, CPXM2, PTPRN, NPTX1, MAST1, ACYP1, CADM3, DLG2, NRXN1, PRDX3, FAT2, SEC31A, FOS, APMAP, LCN2, HNRNPC, UQCRQ, VAMP2, TTLL12, BTBD1, PRKAR1B, MIEN1, EEF1G, IFT46, CDC34,
JPT1, LOC100621287, MATR3, SLC35G2, PINK1, MDH2, FABP7, LGI3, IMMT, PPP2R5C, KXD1, DCTN6, SCRG1, COPS8, HNRNPR, RPS28, POLDIP2, LSAMP, GTF2A2, TMSB10, ATN1, KIF21A, TMEM178A, NUCKS1, CNTFR,
SNRNP70, RPS6, KLC2, CD59, MFF, PTPA, TCAF1, MDK, COX7A1, ND6, TLE2, FBXO9, SARNP, SLC25A11, APLP1, KRTCAP2, PBX2, SESN1, AARS1, PRDX2, SNRPN, MTCH2, ATP6V1E1, PPP3CB, DYNC1I2,
PSMD14, PDE6D, TPI1, SSRP1, MAP1LC3A, DAB2IP, NDUFB7, PIP4K2B, NEUROD1, PTEN, GLT8D1, CIB2, JPH4, FUS, WDR47, GNG2, KPNB1, DNAJC18, SLAIN1, EIF4H, ST13, CRMP1, CLSTN1, NFIX, WDR48,
SLC25A12, RPL4, MEF2A, UQCRC2, SMIM7, TAF13, HACD3, SF3A3, POLR1D, SLC1A3, CLTB, BOLA3, CDC42, RSRC2, SDHB, PYGM, SCAND1, TTC3, RRAGA, SELENOF, USP33, SEC62, PIK3IP1, CD200, PACSIN2,
TUFM, LOC100522130, NOP10, RPL21, FAM120A, INPP4A, UBE2V2, PDIA3, JAML, ANKH, KCNJ9, FAIM2, RSL1D1, PITPNA, MLC1, GPX4, RANBP9, COX6B1, RABEP1, RAPGEF4, NDUFS5, AAK1, UBE2E2, SERINC3, CUL1,
PTGES3, CUTA, LOC100513863, SNAP91, HERC3, NSG1, SAMD14, MYO5A, SECISBP2L, ARL1, HIGD2A, DYNLRB1, TUFT1, MBD3, ZFAND3, COX7A2, AGPAT1, HADHA, EIF6, SPCS1, NDUFS1, LRP11, PWP1, TMEM248, ARPC5,
TRA2A, CEND1, SMARCB1, HID1, WDR55, ROGDI, YPEL3, HIPK1, LRPAP1, ARL6IP1, CCT4, TM2D2, LZTS3, PPP5C, LRRC4, UBQLN1, PSAT1, ATP6V1F, CSNK1A1, CADPS, ACTR2, GUK1, FSTL5, HBB, ARPC4,
BYSL, CDC42BPA, COMMD3, ZIC4, NDFIP2, NDUFA9, SCG3, SMIM14, RPS6KA1, HSP90AB1, DAD1, SHF, MAPK6, PCBP2, OPTN, EPB41, CNTF, PABPC1, GALNT9, FEZ1, TCP1, CFL2, CALCOCO1, FLYWCH2, HNRNPH3,
RPS16, PCMT1, SNX10, PREPL, ANK3, LAPTM4A, ZNF239, GAD1, LZTFL1, NDUFV2, RALGDS, MAX, KIAA1191, MAT2B, CCDC47, SPRYD3, TPD52, NUDCD3, TFG, ISCU, RALY, KLHDC8A, P4HTM, GSTA4, DNAJA1,
ABHD16A, GOLPH3L, RBM39, NME2, ZRANB1, RPA3, NBR1, RAB3GAP1, ATF4, GABARAPL1, FNBP1, WASHC5, PLK5, PRRC2B, EML2, PSMB1, RAB11FIP3, CADPS2, PFDN2, YPEL5, ZBED5, ING1, SETD3, KLHDC2, RPL13A,
TMEM151B, NDUFA5, MAP3K12, UBXN1, SEPTIN5, TAX1BP1, GPI, RASGRF1, DCAF8, CCDC92, ELMOD1, CHD4, SYT12, TMOD2, GRID2, HMGN3, COX17, SSR2, LRP8, CFAP36, HNRNPF, CIB1, SAE1, ADH5, IGFBP7,
MYL12A, PNRC1, EIF1, CAMK2G, PABPN1, EXOSC7, IDH2, CAB39, SEPTIN8, CNR1, WBP2, ZNF706, NDUFA3, FYN, GLUD1, SAR1B, PTPRN2, PAK1, RPL15, BBLN, ECE2, GABBR2, OLFM3, USF2, CDK5R1,
TOMM20, COX7A2L, UBL5, RPS23, GIPC1, ATP5F1E, YARS1, DNAJC6, PSMD6, LOC100521680, BRIX1, DARS1, AGGF1, ACTN4, ATP6V0D1, VWA5B2, NSF, A0A286ZS34_PIG, PSMB7, TYRO3, UBAP1, SNAPIN, UCHL3, SV2A, UBE2I,
NDUFA2, EIF4G1, ACP1, TUBB4A, UFC1, BTBD3, SPP1, SSB, PPIL2, STMN1, PPIB, RGS7BP, CADM4, NDUFB5, FBXO11, KIF1B, HNRNPD, CXXC5, BCAR1, ACTR3B, CAPNS1, RPL38, MAPK1, GRIA2, SQSTM1,
PITPNM1, PSMC5, SCN2B, NARS1, FKBP3, SEMA7A, MGRN1, PCBP4, FNTA, RNF10, PIP4K2A, CIPC, USP7, ZNF638, TTC1, TOMM40, NDUFA8, ADAM22, PPP2CA, ARL2, RASGRP1, MRPL43, SARAF, PSMA1, ZMAT2,
DNAJA2, RPN2, BASP1

Genes annotated directly: confidence 0, FAANG (2003):
ANKRD37, ELF1, NEDD1, ABCC8, DHRS3, PAX3, NIBAN1, EFHC1, PCGF5, POLI, AS3MT, SMAD5, NPAS4, TLE1, TRERF1, MECOM, AHR, DUSP12, PRKAR2B, SP3, NMRK1, PML, MCPH1, NTSR2, SH3BP2,
CRYBG3, TRIP10, LOC100155738, BCAT1, SH2D6, TAOK1, SLC25A37, PRKD2, KDF1, PPWD1, TTC28, ADCY3, EMCN, PRKDC, EFCAB11, FANCA, KCNJ8, SLC29A3, MIOS, STBD1, C14orf93, ICOSLG, HPS1, SLC60A2, MAMSTR,
CCDC86, PRSS23, YAP1, WDHD1, KCNQ3, SNTB1, F5, TMEM237, NKX3-1, TMEM132B, ZNF70, ARRDC4, TMEM200A, COCH, RCOR2, DCLRE1C, KIAA1217, FGG, PEAR1, FBLIM1, AKAP7, KMO, FBLN5, TMEM53, ADAMTS4,
ESAM, TM4SF1, COMTD1, RNF135, SLC25A21, ALKBH7, RSPH9, ZMYND10, RPGRIP1, COL12A1, PRELP, C17orf113, CITED4, HDAC1, LRRC8C, IPO4, RBM15, CEP162, DNAAF5, TDP1, POLR1G, WDR76, SLC25A15, ZBTB16, GRB10,
DYRK1A, YOD1, STIL, AMOTL2, EBPL, ZFAT, F1RJS7_PIG, FLVCR2, PTPRT, NXN, SLC22A6, ZDHHC13, GCNT1, DPYSL3, SETBP1, BRAT1, PAPSS2, RASGRP3, ITPR2, CD40, NHSL3, IRF5, ICE2, DAG1, OGFOD2,
POGLUT3, BACH1, BLNK, EXOSC6, IL6R, NYAP2, CEP89, LACC1, CASQ2, ITPA, WNT7B, GHDC, EEFSEC, TMED3, FZD9, GPSM3, MIPOL1, DNMBP, ELAPOR1, HTRA3, LRP5, LOC100512181, CYB5R5, ALG14, SIK1,
CA3, ZNF628, THAP6, RAD18, CYREN, IGFBP4, TBPL1, CA12, LOC100738508, FHL5, CCDC85A, NFE2L3, INF2, CILP, IKZF4, NKD1, ANKRD9, CLEC2B, SLC35B4, GJA9, ASIC3, UGCG, FZD4, GSG1L, PKIB,
NANOS3, RASL12, C19orf44, YARS2, STARD13, MAP9, STX4, PWP2, NECTIN1, MCUB, BCL2L15, ACRBP, CCDC112, NTN4, CDKN3, BCAR3, CDH2, ECHDC2, CDH4, RHOD, LOC100624806, FLRT2, POU6F2, GCFC2, DGKH,
PCDHGA6, RGS6, TMEM131L, CASP3, PPFIBP1, LOC100738909, NMI, OGG1, RNF25, NT5C1A, ATRNL1, EMC9, KLHL1, MNS1, RPE, MAN2A1, KDM8, PRICKLE2, GAB2, FRMD8, IL27RA, ZSCAN9, PYCARD, CD1D, NUBPL,
B3GALNT2, C9orf85, HGH1, XKR7, CCDC121, CTNNA3, IFRD2, ITIH4, NUDT12, ZNF112, RAD51C, FAH, LOC110255283, SLX4, ANGPTL2, PRMT3, CMTR2, IFT74, ENPP6, FAM151B, LRATD1, ERAP2, ASAP3, XPNPEP3, E2F5,
HIF3A, WDR83, GSDMD, REV3L, TFEB, LAMA1, ATG16L2, CHST3, TMEM140, ARHGAP45, KBTBD12, CRABP2, FGGY, IL33, GHSR, CNIH3, HES1, AURKA, N4BP3, RAB29, ZNF410, GABRB1, C1QTNF1, RNF223, ZC3HAV1,
EDEM1, DNAAF2, DNAAF11, SDR42E1, TMEM170A, CDKN2A, LAMA2, GPR12, GMPPA, THSD7A, CD68, ZKSCAN4, LAMB3, FBXW10B, FBXO17, DCP1B, HHEX, SAMSN1, ZNF213, LIN37, CROCC, AOPEP, COL9A2, CCDC138, IRS1,
URB2, COL7A1, GCC1, LCORL, PMPCB, FANK1, TMC7, SEMA3D, KLHL3, NOL6, FPGT, CD248, FAM161B, CHRNA6, SERTM1, UBIAD1, TP53, EVC, DHX37, A0A286ZTM7_PIG, SHLD2, SLC2A8, THBD, ZNF35, TEP1,
MAP3K20, FHOD3, CCSER1, MATN2, SOX21, NDUFC2, HACD1, ICAM3, INSYN2B, FKBP7, GLIPR2, KANSL1L, SCARF1, LOC102167351, PCGF1, IL1R1, MPZL2, CCR10, LOC100515348, LOC100525346, FDXACB1, HEY2, RBP4, GSTCD, COL1A2,
TCF7L2, I3L7K4_PIG, A0A287AP59_PIG, MYCT1, CDT1, FBXL18, SKP2, MRNIP, TSEN15, ARL15, P2RY1, SAAL1, LYPLAL1, SFRP5, PTGES, ADGRA1, CAVIN2, PTGFR, NCCRP1, ALDH1L1, TIE1, TRAF3IP2, CSRNP1, RCC1L, ZDHHC22,
ABCC1, DLEC1, GABRA2, MPP4, GPX8, SPC25, SMAD6, TLCD1, STK10, DBNDD2, EFNB2, CHRNB3, ZNF471, PARP16, MASP1, MRAP2, TENT5B, SLC12A9, EMILIN2, ADAMTS6, KCNN1, PDE5A, EML6, WDR81, A0A5G2QIM0_PIG,
P3H4, ZNF641, MADCAM1, PLCH1, C15orf48, WDR37, LGALS3, BIN2, SEMA3A, IL1RAP, ARL5B, COL18A1, CEACAM21, HEATR5A, LOC100521688, GSTA1, CCL5, RNF150, ZNF333, ZNF565, POC5, CREB5, ABHD1, POLL, SERTAD1,
TMEM39A, ZNF800, C18orf54, CCDC18, AZGP1, KLF16, TMEM143, SYNC, P2RX2, CCL25, SHISA9, BAIAP3, CPNE6, RAB30, C9, VDR, HIGD1B, DSPP, ZSWIM3, ENOSF1, SLC4A2, DNAAF8, RAD51B, PTPRO, CCKBR,
ZNF438, MAB21L2, EFEMP1, QTRT1, UBD, FBXW9, SLC30A7, TIGD3, SLC27A3, RTTN, PPP1R1A, WDR62, LGALSL, CLDN19, PRR5, DUSP23, TNS3, TCF3, DRC2, C4orf19, BMP4, PLK2, TRIM7, DYSF, ADPRH,
GOLGA1, MCC, CYP4F8, SEC14L5, NAALADL1, LOC100625662, NID2, NBEAL1, TBC1D16, GALR3, CD300LG, RGS22, PRAM1, AFG2B, NOS1, TNF, TSPO, CGN, ORAI1, WDR4, TGFBI, L3MBTL3, TSPAN12, ENTR1, HSPG2,
SCLT1, SH3TC2, KLHL21, FCSK, ALKBH2, IRF1, AGO2, SFMBT1, NOL3, SLC37A3, ASB7, LRRC71, TGDS, CDH6, ZMAT4, FAM43A, KPNA7, MYO1B, NPAS2, G0S2, TIPE2, BPIFC, STAB1, GAR1, RNF180,
REST, CRYBB2, TNFRSF19, TXNDC5, PSPH, BBS10, TMEM220, PAMR1, GFRA2, PRDM15, DBF4, ADGRE5, HSPB6, PDZRN4, VARS1, CFAP263, TGFBR1, ALDH1A2, CEP44, KLHL35, AGTRAP, NHSL1, OSMR, BBC3, TRIM35,
PPIF, KIRREL1, ITGB2, I3L9K8_PIG, SP110, ARHGEF26, GRIP1, MYL2, DCAF12, I3LFU3_PIG, PDE8B, RTN4IP1, PTPRCAP, FGR, TMEM204, HSD17B1, PIP4K2C, ZSWIM4, DSCAM, FAM124A, AHNAK, NUP42, NFKBIZ, PEX10, TNNT1,
COL16A1, LMNTD1, ARHGAP25, SHROOM1, GRM2, DHODH, MFAP2, SUPT3H, BBS9, IFT56, CHST8, ZNF502, POSTN, SMPD3, PLPP6, OVGP1, SWAP70, CSRNP3, PNP, LOC100157017, ZNF184, DSN1, TEAD2, CFAP161, ABCC10,
OSBPL5, GAN, TRIM65, TMED8, MTERF1, USP40, PAX2, MCM8, ZNF142, FAM217B, CACNA1C, FER, ZNF518B, HDAC10, FCGR2B, WFDC1, ZSCAN2, MYBL1, CNMD, RBPMS, C15orf41, GRIK1, ANKDD1A, GUCY1A2, MOB3C,
MSH3, GTF2IRD1, CTSC, ATR, GTF3A, SLC39A4, CEP41, INVS, EARS2, LRRC2, LOC102166225, CEP290, VSTM4, DAPK1, HHATL, SYTL1, C9orf116, ZNF782, EXOSC3, CEP85L, SLC38A12, CCDC125, MOGS, TMEM63A, SST,
IER3, WRN, GCKR, ETS1, ACKR2, AFAP1L1, NHLH2, NCKAP5, ALG6, ANGPT2, EEIG2, KANK3, UBN2, CCDC81, RECK, CLCA2, ERN1, JAG1, HSD3B7, P2RY14, IL10RA, SLC4A9, MBOAT2, SMAD9, VPS13C,
C7orf25, RFX3, GJA4, CRPPA, A0A287A9U6_PIG, CELF6, TFB2M, KLHDC9, TMEM54, RNF41, REXO2, FRRS1, ACER3, ZFR2, CTNS, POU2F1, PTRH1, G2E3, SDR42E2, CROT, INMT, C17H20orf96, ADAP2, GRIK3, CUX2,
RCCD1, C11orf80, SELP, NUDT6, ARF3, LOC102164731, TAF4B, WNT7A, TP53I13, APOC2, POU2AF3, TOX3, S100A12, AKAP5, LOC100627762, NPM3, THG1L, FBXO30, SIRAL1, COL3A1, TRAF7, DIO1, ADAT2, TTC21A, CHML,
NGRN, AP1G2, POGLUT1, TJAP1, VSIG10L, TTC39A, SUSD3, NEIL3, PIGS, GRM8, ZNF235, GAS7, TCF7, CFAP100, CLEC2D, RASSF7, STK33, FMOD, HIC1, LBP, ZWILCH, OTOL1, KIAA0825, NAPEPLD, FOXP1,
LOC100514282, RAB31, ZBTB39, NAGPA, RHBDL3, TESK2, IFNAR2, LMCD1, ENTREP1, COBLL1, TMEM68, PRKCH, BCL11A, TBX21, ITGAL, STK3, FAM110D, CNNM4, VWA5A, MANBA, TYSND1, PHIP, SDS, DACT1, C1orf54,
LGALS9, RNF20, NTHL1, PNMA8A, ZNF624, FASTKD3, OMD, CGRRF1, TCN2, NKG7, TENM3, ENTREP2, ARMC2, PIK3AP1, B3GNT3, TCP11, LOC100521486, ZBTB49, TTC38, ZNF713, EXOSC4, PLEKHA7, SLC38A9, HOGA1, PCDH10,
PARS2, METTL15, CDC14B, KCNA3, KCNB1, APOA2, RSPH3, F2RL2, CHODL, KCNC2, TMEM26, TMEM17, C1orf112, DCAF17, MTX3, GPER1, LAMC3, FBF1, TSACC, PTPRC, NADSYN1, CXCL10, PAICS, PDGFB, MSH2,
MERTK, CLDN15, EPHA4, SEMA5B, PHF13, GON4L, ZNF622, DISC1, NANOS1, LOC100624136, GPR161, C11orf95, NRG1, ACAD10, ITPRIP, ZNF646, VPS13A, CSMD2, PRKAA1, ADAMTS20, F2R, NCAPD2, TOX, AP5B1, FAM184B,
TEX14, CAND2, LOC100739480, PCK2, WDR25, ASTE1, MTHFSD, FAM186B, MAP4K1, SPICE1, KLHDC8B, LIMD1, PCP4L1, GABPA, RBM45, DAP3, PIK3CD, PLD4, MTMR11, RANBP10, KLHL22, UBTD2, CAD, PLA2G3, SIPA1,
SCGB2A2, UNC13D, SLC75A1, FAM167B, SRGAP1, PLET1, TYMS, CACNA2D3, SLC66A3, GRIN2D, RAPGEF3, A0A287B5Q2_PIG, TOMM34, FKBPL, CGNL1, LAT2, DEGS2, PLEKHF1, DYNC2H1, GSAP, CPPED1, AOAH, HCLS1, TGIF1, ZNF236,
SLC25A24, TRUB1, PTPN3, PPT1, LOC100514515, ABHD18, PPAT, PEX12, CIDEA, FEZ2, CCR5, TMEM41B, BORCS8, IRX3, NUP160, XKR8, SMO, DUSP18, CENPS, UBE3D, AP5S1, ZNF879, CTSH, RBM24, UBA7,
C7, PARD6G, FAM114A1, ARMC5, STOM, USP37, PDZRN3, PCDH17, STRA6, SPATA2L, A0A287A0S5_PIG, RAB11FIP1, RARRES1, RIGI, TMCC1, GGT1, PRRC1, POLR3G, PARD3, PAK4, KCNE3, CACNG3, METTL8, ARHGEF28, NME4,
LOC100626048, PLAC9, FHL2, CUTC, C8orf48, NEU3, TBC1D22B, HELQ, CNTN5, WDR31, FAM229B, TNFRSF11A, B3GNT5, HOOK3, MSTN, TRIOBP, RACGAP1, TENM2, EMID1, MYOF, FAM78B, ELAC1, DDC, SYCE2, CYP2J34,
LOC641352, CDC42BPG, ZNF287, ADORA3, SEC14L2, DNAH9, ZBTB24, NAV1, INTS7, KLHL8, BNIP2, ZNF396, KLHL40, ZBTB34, CNTN3, GLYCTK, TSTD1, RNF39, TNIP2, SORD, ATP5MF, CHTF18, HPX, ZNF689, ACVR2A,
MRPL51, ZNF362, SLC44A3, PRDM5, MMACHC, TFB1M, CACHD1, YDJC, ACD, SLC9A9, TAMALIN, PIPOX, CDH3, LOXL1, MCM2, NEK7, HTRA2, SFI1, TMCC3, SLC38A6, PROM1, IREB2, LRRC61, SLC45A4, TINAGL1,
CDCA4, WDR97, IL4I1, DMPK, DMAC2L, DCLK3, HERC6, HUNK, COL13A1, MYH7, CLCN2, ISCA1, PPARGC1B, PPP1R3C, K7GMK8_PIG, POPDC3, SOD3, SLC35B1, NCAPD3, GPLD1, SUSD5, EVA1A, LOC100736569, SLC6A13, LDB2,
TOM1L1, MPV17L, TLCD3A, NDC1, APEH, ATP10D, CFAP46, PRR19, MTAP, ADAMTSL2, ST3GAL4, ATP13A2, OPRD1, MYOZ1, SCARA5, PRKG1, KLHL25, TOR4A, ZBTB2, PLIN3, ZCWPW1, WARS2, PTER, ROBO2, TRMT13,
MED23, LMO1, IRF6, CEP192, PCDHGA4, OTUB2, PLIN2, POT1, PILRA, HCST, KIF2C, LPXN, ADA2, NRP1, INPP5D, SLN, SPHK2, TSGA10, CRYGS, PGAP4, UGGT1, ANPEP, PACRGL, EPB41L5, GPR61,
CCNJL, FZD3, EGFR, NOS3, MMP25, NPHP3, SLC17A6, NDE1, NCF1, ZSCAN29, A0A5G2QXZ6_PIG, CDKL2, ATP2A3, ZNF175, MICALL2, TMCO6, GNRHR2, NTN3, ARHGAP17, SORCS3, ERAP1, HEMK1, TULP3, DCAF4, MFAP5,
GAS2L3, IDNK, CRISP2, ENPEP, SALL1, C1QTNF12, SERPINB9, SPRY4, ZSWIM9, MSH6, EVI5, SHQ1, NCAPG2, PACC1, RILP, ELK3, GLDC, GGACT, EEF2KMT, RHBDD1, MYO16, SH3PXD2B, ROBO4, ANG, MYL1,
LIPE, ASPA, DBR1, DENND2B, LOC106510645, SAL1, SLC6A11, ZNF554, TNC, EBF3, NPPC, ECSCR, MTHFD2, SERPINA3-2, SLC35E3, DPYD, CCP110, HHIP, SLC29A4, MMRN2, MFAP3, ARAP3, CERCAM, CARS2, A0A287AT62_PIG,
ENTPD5, RAB34, PUS7L, ARID5B, COL1A1, CATSPER2, FNDC3B, ZNF311, BLM, ZNF467, ACOX2, RASSF10, MAP3K1, BBOX1, SAMD13, ZSWIM1, MAN1A1, KALRN, MFSD8, SMPD2, METTL23, ENTPD7, DDIT4L, FAM78A, ELP6,
ZNF383, SOX13, VIT, SOCS3, DEPTOR, LRRK2, FGFR4, LHFPL5, RNF32, KCNAB2, TREM2, ADHFE1, MXD3, PRKAA2, FMNL3, RGS11, LRRC1, FRMD4A, CSF1R, RBM19, HESX1, IRF7, EFNA5, RASGRF2, MED26,
VIPR2, HPSE, LONRF2, ZNF200, ANO6, RGS20, SBNO2, TSC22D4, PAFAH2, COL23A1, SENP1, TWF2, PTPN23, PLPPR1, ZBTB38, ZNF569, DIABLO, CHAF1A, MOV10, PALMD, SULF2, TAFA3, MARCHF4, CCDC142, CD44,
KATNIP, GTF2H2C, ZNF608, HMGB4, TMEM82, F1S2L9_PIG, METTL25, AP4E1, ZNRF3, CCND1, TEAD1, DCHS1, HOOK2, COL14A1, SLC12A7, PIGF, DISP1, K7GNK3_PIG, PDCD2L, PSRC1, ANKRD34B, P2RX6, PHTF1, EPG5, HAP1,
KLF11, IL17B, SASS6, RAD51AP1, ST8SIA1, AEN, CPLANE2, TRIM67, LOC100520720, RABEP2, FIZ1, KIAA1614, LYRM7, TTI1, RBMS1, RAD9A, ASB5, CNTLN, ZBTB3, ECM1, PGAP3, TRAF6, CHST15, TMEM201, CAND1,
GCK, KLHL29, SLC35D1, ABCA1, CFAP52, GLIPR1, PLSCR4, RFWD3, NDEL1, CABP7, MVK, LOC100515534, ADGRG1, ZNFX1, HVCN1, GLRA1, RAVER2, AIMP2, DARS2, CPQ, SLC6A12, ZSCAN30, TFPI2, LOC100520491, MYOZ2,
LAMP5, QTGAL, BRI3BP, ZNF546, MAP3K8, PLXND1, GABPB2, MUTYH, E2F3, C9orf64, STYX, PXMP4, PGM5, ATP8B1, CREB3L2, PRSS35, ANTXR2, POC1A, CPT2, SHC1, SERPINB1, PLAU, TYW1, SLC39A8, C1QL3,
CDKN2C, ZNF510, SYT14, ZNF18, NOP9, GEM, EPB41L4B, PTBP2, MDFI, OLFML2A, I3LEF0_PIG, HGD, FAM163B, LRP1B, ALG8, TEN1, LOC100623639, CHDH, VWA8, LCP1, NSUN3, HPS5-2, METTL4, C21orf91, TIAM2,
SFTPC, KDM2B, LOC100152536, RALGAPA2, AFG1L, HPN, ZNF684, GJD2, CD8A, PRSS22, USH1G, ZZEF1, CAPS2, CSNK1G1, FXYD5, LY96, QPCTL, RASSF5, COMMD6, SIRT7, GTPBP2, E2F7, RBL1, UBA6, LOC100153094,
CCDC77, DOK6, EHD4, SFRP1, CYSRT1, ANGEL1, SNAP23, LOC100739087, ABTB3, KREMEN1, LYPD4, SPIC, A0A5G2R2M0_PIG, SHB, PLCD1, PTPN21, I3LAX9_PIG, ZNF274, C17orf80, CPEB1, LOC102162791, I3LBW9_PIG, CPAP, NR4A3, ABTB2,
PHF19, INO80B, SLC25A41, EIF2AK2, TCEANC2, CAMKMT, LAMA4, ACER2, SOAT1, EDNRA, LOC100626731, GPATCH2, SLC7A4, FSD1L, LETM2, HELB, FIBIN, CA14, FBXO33, MGA, SLC36A2, MEDAG, CAMK1G, NECAB3, PTCD1,
EZH2, EXOC6, KIAA1549, SETD4, C5AR1, TRPM2, MMP16, SPATA6, CLSTN2, CDCP1, INO80D, ACVRL1, C1QTNF2, LOC100525027, ROPN1L, TRMT10C-2, KIF19, FYCO1, ARK2C, PLA2G4A, USF3, TTC31, DDX28, ERC2, MFNG,
NAGLU, DDR2, SIMC1, F1RMU4_PIG, EFEMP2, DPH1, TBX2, SHISAL1, LIAT1, BCDIN3D, SAMHD1, LOC100738050, SMIM5, VAV3, LDLRAD3, PRDM2, TTC27, GINS3, ZSCAN20, SGSM2, FAAP100, DPH6, WNT5A, NRARP, NRG3,
FRMD4B, DNPH1, PCDH7, SPINT2, WNT2, MOXD1, ANKRD2, PCGF6, KHDRBS2, KCTD11, GINS4, SPA17, RAP1B, SEC24D, KIF7, ODAD2, COQ10A, LOC100519675, ELFN2, EXD3, GEMIN2, TMEM229A, ZNF821, SLC2A12, SLC8B1,
ZNF470, CD14, SPAG8, DND1, RORB, ATIC, F1RHG2_PIG, ELK4, TCHP, LOC100522080, CBLB, MAP2K6, CD93, LOC102164547, PI4K2B, F1RHI4_PIG, SGCD, HS3ST5, SLC10A6, ACSM5, CSTF2T, SH2D5, EDN1, GFM2, C6orf163,
ABCA9, IRX5, POMT2, HIC2, ANO1, CALCRL, GSS, KDELR3, PFKFB2, NLRX1, ARHGAP27, PLK3, WFDC3, CEP57L1, ITGAM, EMILIN1, K7GRN6_PIG, C16orf58, ZNF461, EPHA5, HES4, GEMIN7, SARS2, SLC18A2, ADGB,
CCDC148, FADD, RGR, POLR1C, MAP3K2, DENND1B, IFI44, IMMP2L, LCA5, TANC2, RARG, PRDM10, VAV2, POGLUT2, SOWAHB, PALS2, RAD17, FAM237A-2, RIMBP2, GPR63, COX18, ADAMTS10, CHST11, MSX1, PIM3,
SLC30A4, ZNF26, FBLN2, KCNK4, MCHR1, GASK1B, SPATA24, GULP1, ANKRD16, FBXO32, RHOBTB3, TCAP, NXPH2, CEACAM16, ZCCHC4, IFT27, DYRK3, LOC110259265, P3H2, MEIOB, SLC45A1, SPRTN, HYKK, SV2C, WNT3,
CRACDL, SLA-DMA, SIRT4, CARHSP1, SIAH2, C3H16orf96, C10orf90, SCAI, CCL19, WWC2, EVI2B, PIGB, GPR180, POLM, GPR3, PSKH1, ETV2, ABT1, ABCC9, PIDD1, FAM43B, ACP4, SLC6A5, PARP3, CASP1,
CKAP4, BMP7, INPP5K, F1RKN1_PIG, LRRC73, GASK1A, CATSPERQ, HEYL, GPR68, SLC35G6, MYLK, RGS1, PDGFA, ACCS, DR1, AKAP6, SYNJ2, KCNJ13, IFI30, LTV1, CACNG6, P2RX7, TMEM177, TMEM107, SYN3,
PTGFRN, ZNF518A, HFM1, SOX17, NACAD, PDZD9, RNF125, COL6A1, METTL1, ZNF135, PKP3, CCN1, CACNG5, NUDCD1, ROM1, WRAP73, CALR3, TNFAIP8, IGFALS, FOXO1, MED24, PLAG1, LOC100516039, DNAJC1, MIPEP,
FMNL1, GAL3ST1, C11orf74, SDCCAG8, IDO1, C3orf67, RWDD3, FKBP10, SGK3, SGK2, NTS, VSTM5, LSR, TIRAP, CCDC80, PRKN, GC, ELMOD2, NCF4, GIMAP6, AAAS, SLC9A3, LDLR, DEUP1, NRM,
CCDC177, CCDC89, HMOX1, DOCK5, POLH, PLPP2, VSIG10, TAPBPL, MTF1, ITGBL1, IFIT2, TCTN3, FGD2, TMEM132E, OMA1, CALML4, TTC23, MDGA1, ATM, PODN, ATG9B, CYB561, I3LA07_PIG, DHCR7, EFNB3,
SLC12A6, SULT1A3, TLL2, KCTD18, DDX51, TIPE3, SLC35G1, NUMB, IRAK2, SEMA3G, C1QTNF3, BOC, ACTC1, APTX, PDGFRB, TTLL4, TMEM170B, GCHFR, NPNT, ATRIP, SIAE, ANGPTL1, RASGEF1B, TTC39C, LMLN,
ZMAT5, SLC30A6, HYAL3, PLEKHH2, CENPT, SH3PXD2A, LY6H, CUL7, DYNC2I1, TMEM62, NOTCH2, ABRACL, C8G, EFCC1, CCDC17, LOC102166678, CBX2, SDSL, ORC6, LIPT2, CRB1, HR, TSSK4, FAXC, ZFHX2,
NOSTRIN, CD276, DDX55, LOC100627632, ADAT1, CCHCR1, RET, POLD1, ERCC6L2, PRRG2, TMEM134, COL19A1, TRIB1, ABCD2, DDX25, C1QTNF6, ODAD4, LRR1, C2orf88, CDC42EP3, LPCAT2, ADGRB2, SPAG16, UBXN11, LARS2,
THAP9, CSMD1, ATP6AP1L, AKR1D1, TMEM268, HELLS, COLGALT2, TCIRG1, FBXO5, TRAF4, ACOT6, NEIL1, IRAK4, MIS18BP1, KCNQ5, MARCHF1, ZFYVE16, HKDC1, LHX5, SPATA17, ARL13B, SSTR3, PDLIM4, NOS1AP, TRIM52,
ZNF791, MAP3K21, LRRC51, NPAS3, NPY5R, TREX1, TSPAN2, ADGRV1, SEC61A1, ESR2, ERI1, SRL, PDE7B, CDH12, MYO1D, LDLRAD4, SLC26A7, TMEM273, CPED1, CNN2, IMP4, SMC4, KLHL17, CCL2, DLC1,
B3GALT6, PLXNB1, PALB2, TNNC1, SNAPC5, CYB561D2, SKA3, MROH7, DISP3, EML3, TSPAN1, CEP135, CNN1, COL6A2, CCDC122, ARHGAP42, FANCI, NHLRC2, CCDC91, MARCHF3, ENDOG, CD79A, ELL2, NUF2, COXFA4L2,
SWT1, GATA2, KDR, ZFAND1, NID1, KANK1, CDC14A, GUCY1A1, BMP2K, NMB, ERICH2, SLC36A4, GPSM2, ERG, PDIA5, SPATS2, GCDH, SLC49A3, DSCC1, IFI44L, SLC13A3, C11orf65, CABYR, RAB26, ACVR2B,
ARSA, ZNF566, RECQL5, ACE, WDR54, TRIM45, AKAP13, PTPN6, AK8, FAM81A, SLC25A13, SH3RF1, SLC39A11, BTG3, SCARF2, METRN, PIBF1, PDZK1, CDC25C, BRF2, LNX2, DCLRE1A, HCN3, FSCN2, PLAUR,
NKAPL, PLEKHN1, DYRK2, TRAF1, ZNF710, TLE3, MPPE1, SLC1A4, KMT5B, RBM38, RRP8, C2orf80, DRC10, SMTN, SLC6A6, ST8SIA4, TCF7L1, TFAP2A, DIO2, FRZB, TRMT10B, PCDHGB1, LOC102158088, MSANTD2, ZFAND4,
LOC396905, WDR19, C4orf33, GK5, BTAF1, BCKDHA, LRRC38, COL5A3, FAM167A, SLC46A2, ENPP1, HSPBAP1, OPRL1, SVIL, TNRC6B, PRDM11, LY75, KLHL26, CCNE2, NGB, SNTB2, TEX10, CCDC181, LOC100739498, CXCL16,
BDH2, FKRP, NOTCH4

Genes annotated directly: confidence 3, FAANG (59):
RPL19, APOE, RPL37A, SNAP25, RPL17-C18orf32, ND5, GLUL, EEF2, TRAPPC9, RPS12, NREP, ATP1B2, YWHAH, ALDOC, RPS7, ND4L, RPL6, ND2, CALM3, RPL24, RPS20, CFL1, COXFA4, FTL, VSNL1,
RPL5, RPLP1, COX2, TUBA1A, GAPDH, HSP90AA1, LOC110258323, MBP, UBB, CYTB, RPL34, RPL23, S100A1, ND4, CLU, RPS27A, GFAP, ND1, NDFIP1, CHGB, FTH1, ITM2B, GNAS, EIF4A2, ND3,
RPS24, RPL11, STMN2, A0A5G2QBT0_PIG, ACTG1, RPS8, EEF1A1, PPIA, RPS3
